# familial hyperprolactinemia

Organism: Homo sapiens
Source: GenCC gene-disease validity submissions

Genes (1):
- PRLR (prolactin receptor): limited (unknown, Labcorp Genetics (formerly Invitae)) PMID:24195502 PMID:30575453; supportive (autosomal dominant, Orphanet) PMID:24195502

Identifier: MONDO:0014250
